Organism: Homo sapiens
Source: miEAA, GO Annotations indirect mature

microRNAs (2):
hsa-miR-151a-3p, hsa-miR-30d-5p

microRNA set: granular vesicle (GO:1990005)
